Gene-disease associations from all sources, text mining included, DisGeNET
Organism: Homo sapiens

Abnormal brainstem MRI signal intensity: LAMA2, RANBP2, AIFM1, ETHE1, SLC19A3
Abnormal breathing: ACAN, ENG, RYR1, TALDO1, TMEM231
Abnormal bronchus physiology: IFNGR1
Abnormal calcification of the carpal bones: KIF22, DDR2
Abnormal cardiac ventricle morphology: FBN1, TGFBR1
Abnormal cartilage collagen: COL2A1
Abnormal cartilage morphology: FGFR1, KRAS
Abnormal cellular phenotype: LMNA, KIF23, ZMPSTE24, NEUROG3
Abnormal central microtubular pair morphology of respiratory motile cilia: RSPH9, RSPH4A
Abnormal cerebral artery morphology: HOXA1, NDE1, TRAF7
Abnormal cervical curvature: CHRNA1, CHRND, CHRNG, FLNB
Abnormal chromosome morphology: UBE4A, UBE4B
Abnormal circle of Willis morphology: COL3A1, ENG, TGFBR3, ANGPTL6
Abnormal circulating aldosterone: CYP11B1, CYP17A1
Abnormal circulating follicle-stimulating hormone level: FAM111A
Abnormal circulating insulin level: AKT2
Abnormal circulating renin: CACNA1D, CLCN2, CYP11B1, CYP11B2, KCNJ5
Abnormal color vision: CNGA3, GNAQ, TRNT, NR2E3, RPGRIP1
Abnormal common carotid artery morphology: SON
Abnormal conjunctiva morphology: KRT14, PITX2
Abnormal corneal endothelium morphology: VSX1
Abnormal corpus striatum morphology: AIFM1, PDE10A, POLR3A, NDE1, PNPT1
Abnormal cricoid cartilage morphology: PUF60
Abnormal delayed hypersensitivity skin test: WAS
Abnormal dense granule content: RUNX1
Abnormal drinking behavior: NKX2-1
Abnormal dura mater morphology: NDE1
Abnormal ear morphology: PIGH
Abnormal elasticity of skin: TRIP4
Abnormal electrophysiology of sinoatrial node origin: LMNA
Abnormal emotion/affect behavior: CAMK2A, CAMK2B, CPA6
Abnormal enchondral ossification: COL2A1, SLC26A2, TRIP11, TRPV4
Abnormal eosinophil morphology: ELANE, WAS, WIPF1
Abnormal epiglottis morphology: SERPING1, ASXL3
Abnormal epiphyseal ossification: DDRGK1
Abnormal esophagus morphology: POMP
Abnormal extension: WNT5A
Abnormal external genitalia: ATP6V1B2, KCNH1, AR
Abnormal eye morphology: SIGMAR1
Abnormal facial expression: HPSE2
